Disease: mitochondrial DNA depletion syndrome 13
Species: Drosophila melanogaster
Database: Alliance of Genome Resources disease annotations
Description: A mitochondrial DNA depletion syndrome that is characterized by early infantile onset of encephalopathy, hypotonia, lactic acidosis, and severe global developmental delay, and has material basis in autosomal recessive inheritance of homozygous mutation in the F-box and leucine-rich repeat protein 4 gene on chromosome 6q16.
Identifier: DOID:0080131
Synonyms: FBXL4 deficiency; FBXL4-related condition; FBXL4-related encephalomyopathic mitochondrial DNA depletion syndrome; mitochondrial DNA depletion syndrome 13 (encephalomyopathic type); MTDPS13
Parent terms: is a autosomal recessive disease; is a mitochondrial DNA depletion syndrome; is a mitochondrial encephalomyopathy
Evidence codes: IEA electronic annotation

Associated genes (1):
- Fbxl4 (F box and leucine-rich-repeat gene 4): implicated via orthology, IEA based on FBXL4 (Hsa), fbxl4 (Dre)
